PIPSL (Homo sapiens): relations recorded in curated interaction databases

PIPSL interacts with ABCB10 (BioGRID) [PMID 33961781]; ABT1 (BioGRID) [PMID 33961781]; ADNP2 (BioGRID) [PMID 33961781]; ADRM1 (IntAct/BioGRID) [PMID 26186194, 27114451, 28514442, 33961781]; AGBL5 (BioGRID) [PMID 33961781]; AGTPBP1 (BioGRID) [PMID 33961781]; ALKBH2 (BioGRID) [PMID 33961781]; ALMS1 (BioGRID) [PMID 33961781]; AMACR (BioGRID) [PMID 33961781]; ANKRD29 (BioGRID) [PMID 33961781]; ARHGAP1 (BioGRID) [PMID 33961781]; ARHGEF39 (BioGRID) [PMID 33961781]; ARL17A (BioGRID) [PMID 33961781]; ARL17B (BioGRID) [PMID 33961781]; ARRDC2 (BioGRID) [PMID 33961781]; ASH1L (BioGRID) [PMID 33961781]; ASPM (BioGRID) [PMID 33961781]; ASPSCR1 (BioGRID) [PMID 33961781]; ATAT1 (BioGRID) [PMID 33961781]; B4GALT4 (BioGRID) [PMID 33961781]; BMS1 (BioGRID) [PMID 33961781]; BOP1 (BioGRID) [PMID 33961781]; C1orf226 (BioGRID) [PMID 33961781]; CABLES2 (BioGRID) [PMID 33961781]; CAMSAP3 (BioGRID) [PMID 33961781].
PIPSL interacts with CC2D1A (BioGRID) [PMID 33961781]; CCP110 (BioGRID) [PMID 33961781]; CDK20 (BioGRID) [PMID 33961781]; CDK5RAP2 (BioGRID) [PMID 33961781]; CEP192 (BioGRID) [PMID 33961781]; CEP78 (BioGRID) [PMID 33961781]; CEP95 (BioGRID) [PMID 33961781]; CEP97 (BioGRID) [PMID 33961781]; CETN2 (BioGRID) [PMID 33961781]; CETN3 (BioGRID) [PMID 33961781]; CFAP410 (BioGRID) [PMID 33961781]; CFTR (IntAct) [PMID 36012204]; CHAMP1 (BioGRID) [PMID 33961781]; CMSS1 (BioGRID) [PMID 33961781]; COA1 (BioGRID) [PMID 33961781]; CRAMP1 (BioGRID) [PMID 33961781]; CSNK1E (BioGRID) [PMID 33961781]; DCAF13 (BioGRID) [PMID 33961781]; DCAF4 (BioGRID) [PMID 33961781]; DCAKD (BioGRID) [PMID 33961781]; DCDC2 (BioGRID) [PMID 33961781]; DDRGK1 (BioGRID) [PMID 32807901]; DENND4C (BioGRID) [PMID 33961781]; DGKZ (BioGRID) [PMID 33961781]; DHODH (BioGRID) [PMID 33961781].
PIPSL interacts with DHX35 (BioGRID) [PMID 33961781]; DMAP1 (BioGRID) [PMID 33961781]; DNAH14 (BioGRID) [PMID 33961781]; EGLN3 (BioGRID) [PMID 26972000]; EIF2AK4 (BioGRID) [PMID 33961781]; ELP3 (BioGRID) [PMID 33961781]; EML3 (BioGRID) [PMID 33961781]; ERC1 (BioGRID) [PMID 33961781]; ESR2 (BioGRID) [PMID 29509190]; FAM120A (BioGRID) [PMID 33961781]; FAM216A (BioGRID) [PMID 33961781]; FAM43A (BioGRID) [PMID 33961781]; FAM43B (BioGRID) [PMID 33961781]; FAM83D (BioGRID) [PMID 33961781]; FBXO10 (BioGRID) [PMID 33961781]; FLII (BioGRID) [PMID 33961781]; FOXM1 (BioGRID) [PMID 33961781]; FTH1 (BioGRID) [PMID 33961781]; FTL (BioGRID) [PMID 33961781]; GTPBP6 (BioGRID) [PMID 33961781]; GTPBP8 (BioGRID) [PMID 33961781]; GTSE1 (BioGRID) [PMID 33961781]; H2BC20P (BioGRID) [PMID 33961781]; HBS1L (BioGRID) [PMID 33961781]; HELZ2 (BioGRID) [PMID 33961781].
PIPSL interacts with HIF1AN (BioGRID) [PMID 26972000]; HLA-DQB1 (BioGRID) [PMID 33961781]; HOOK1 (BioGRID) [PMID 33961781]; HOOK3 (BioGRID) [PMID 33961781]; HS3ST2 (BioGRID) [PMID 33961781]; HS3ST3A1 (BioGRID) [PMID 33961781]; ICE2 (BioGRID) [PMID 33961781]; IMP4 (BioGRID) [PMID 33961781]; INF2 (BioGRID) [PMID 33961781]; IQCB1 (BioGRID) [PMID 33961781]; IQGAP3 (BioGRID) [PMID 33961781]; ITSN1 (BioGRID) [PMID 33961781]; KAT2A (BioGRID) [PMID 33961781]; KDM4A (IntAct/BioGRID) [PMID 24981860]; KIAA0586 (BioGRID) [PMID 33961781]; KIF1A (BioGRID) [PMID 33961781]; KIF1B (BioGRID) [PMID 33961781]; KIF23 (BioGRID) [PMID 31586073]; KLHL11 (BioGRID) [PMID 33961781]; KMT5C (BioGRID) [PMID 33961781]; L3MBTL2 (BioGRID) [PMID 33961781]; LAMP1 (IntAct/BioGRID) [PMID 29568061]; LARP7 (BioGRID) [PMID 29845934]; LETM1 (BioGRID) [PMID 33961781]; LETMD1 (BioGRID) [PMID 33961781].
PIPSL interacts with LIG3 (BioGRID) [PMID 33961781]; LRR1 (BioGRID) [PMID 33961781]; LSM11 (BioGRID) [PMID 33961781]; LTA (BioGRID) [PMID 33961781]; MACROH2A2 (BioGRID) [PMID 33961781]; MAGEF1 (BioGRID) [PMID 33961781]; MAP2K7 (BioGRID) [PMID 33961781]; MAP7 (BioGRID) [PMID 33961781]; MAPT (IntAct) [PMID 35063084]; MARK4 (BioGRID) [PMID 33961781]; MATCAP2 (BioGRID) [PMID 33961781]; MAVS (BioGRID) [PMID 33961781]; MCM10 (BioGRID) [PMID 33961781]; MCM3 (BioGRID) [PMID 22939629]; MEPCE (BioGRID) [PMID 29845934]; MGA (BioGRID) [PMID 33961781]; MINK1 (BioGRID) [PMID 33961781]; MIS18BP1 (BioGRID) [PMID 33961781]; MOK (BioGRID) [PMID 33961781]; MPC2 (BioGRID) [PMID 33961781]; MRM2 (BioGRID) [PMID 33961781]; MRPL2 (BioGRID) [PMID 33961781]; MRPL20 (BioGRID) [PMID 33961781]; MRPL27 (BioGRID) [PMID 33961781]; MRPL35 (BioGRID) [PMID 33961781].
PIPSL interacts with MRPL36 (BioGRID) [PMID 33961781]; MRPL51 (BioGRID) [PMID 33961781]; MTG1 (BioGRID) [PMID 33961781]; MTMR1 (BioGRID) [PMID 33961781]; MYO5A (BioGRID) [PMID 33961781]; MYO5C (BioGRID) [PMID 33961781]; NCOA4 (BioGRID) [PMID 33961781]; NDUFB5 (BioGRID) [PMID 33961781]; NEDD1 (BioGRID) [PMID 33961781]; NEIL3 (BioGRID) [PMID 33961781]; NEK1 (BioGRID) [PMID 33961781]; NEK4 (BioGRID) [PMID 33961781]; NF2 (BioGRID) [PMID 33961781]; NOS1AP (BioGRID) [PMID 33961781]; NPHP4 (BioGRID) [PMID 33961781]; NSUN3 (BioGRID) [PMID 33961781]; NSUN5 (BioGRID) [PMID 33961781]; NUBP2 (BioGRID) [PMID 22939629]; OBSL1 (BioGRID) [PMID 31343991]; ORC1 (BioGRID) [PMID 33961781]; PCGF6 (BioGRID) [PMID 33961781]; PCNT (BioGRID) [PMID 33961781]; PDRG1 (BioGRID) [PMID 33961781]; PER1 (BioGRID) [PMID 33961781]; PEX10 (BioGRID) [PMID 33961781].
PIPSL interacts with PHLDB2 (BioGRID) [PMID 33961781]; PIF1 (BioGRID) [PMID 33961781]; PIP5K1A (BioGRID) [PMID 33961781]; PLD1 (BioGRID) [PMID 33961781]; PLD2 (BioGRID) [PMID 33961781]; PLEKHA4 (BioGRID) [PMID 31091453]; PLEKHA5 (BioGRID) [PMID 33961781]; PNPLA8 (BioGRID) [PMID 33961781]; POGZ (BioGRID) [PMID 33961781]; POLR3A (BioGRID) [PMID 33961781]; POP4 (BioGRID) [PMID 33961781]; PRELID1 (BioGRID) [PMID 33961781]; PRIM1 (BioGRID) [PMID 33961781]; PRIM2 (BioGRID) [PMID 33961781]; PRKN (BioGRID) [PMID 35256949]; PRR11 (BioGRID) [PMID 33961781]; PSKH1 (BioGRID) [PMID 33961781]; PSMC1 (BioGRID) [PMID 33961781]; PSMD10 (BioGRID) [PMID 33961781]; PSMD12 (BioGRID) [PMID 33961781]; PSMD2 (BioGRID) [PMID 33961781]; PTOV1 (BioGRID) [PMID 33961781]; PTPN2 (BioGRID) [PMID 28675297]; PUS7 (BioGRID) [PMID 33961781]; PUSL1 (BioGRID) [PMID 33961781].
PIPSL interacts with RABGGTB (IntAct/BioGRID) [PMID 26186194, 28514442, 33961781]; RAD21 (BioGRID) [PMID 33961781]; RAF1 (BioGRID) [PMID 36244648]; RAPGEF6 (BioGRID) [PMID 33961781]; RB1CC1 (BioGRID) [PMID 33961781]; RBBP8 (BioGRID) [PMID 33961781]; RECQL4 (BioGRID) [PMID 29229926, 33961781]; RHOT1 (BioGRID) [PMID 33961781]; RPF1 (BioGRID) [PMID 33961781]; RPL15 (BioGRID) [PMID 33961781]; RPL7L1 (BioGRID) [PMID 33961781]; RPUSD4 (BioGRID) [PMID 33961781]; RYBP (IntAct) [PMID 34316702]; SAMD1 (BioGRID) [PMID 33961781]; SBF1 (BioGRID) [PMID 33961781]; SENP5 (BioGRID) [PMID 33961781]; SEPHS1 (BioGRID) [PMID 22939629]; SETD5 (BioGRID) [PMID 33961781]; SFI1 (BioGRID) [PMID 33961781]; SH3BGRL3 (BioGRID) [PMID 22939629]; SH3PXD2B (BioGRID) [PMID 33961781]; SKA1 (BioGRID) [PMID 33961781]; SKA2 (BioGRID) [PMID 33961781]; SKA3 (BioGRID) [PMID 33961781]; SLF1 (BioGRID) [PMID 33961781].
PIPSL interacts with SLX1A (BioGRID) [PMID 33961781]; SLX1B (BioGRID) [PMID 33961781]; SMARCA1 (BioGRID) [PMID 33961781]; SMARCA5 (BioGRID) [PMID 33961781]; SMARCAL1 (BioGRID) [PMID 33961781]; SMCR8 (BioGRID) [PMID 33961781]; SPATA7 (BioGRID) [PMID 33961781]; SRCAP (BioGRID) [PMID 33961781]; STAG2 (BioGRID) [PMID 33961781]; SUGT1 (BioGRID) [PMID 22939629]; SUV39H1 (BioGRID) [PMID 33961781]; TAOK2 (BioGRID) [PMID 33961781]; TASOR (BioGRID) [PMID 33961781]; TBX1 (BioGRID) [PMID 33961781]; TDRD7 (BioGRID) [PMID 33961781]; TEP1 (BioGRID) [PMID 33961781]; THAP11 (BioGRID) [PMID 33961781]; TIGD5 (BioGRID) [PMID 33961781]; TLR10 (BioGRID) [PMID 33961781]; TMEM183A (BioGRID) [PMID 33961781]; TOP2A (BioGRID) [PMID 33961781]; TOP2B (BioGRID) [PMID 33961781]; TPRN (BioGRID) [PMID 33961781]; TRIM25 (BioGRID) [PMID 33961781]; TSPYL1 (BioGRID) [PMID 33961781].
PIPSL interacts with TSPYL4 (BioGRID) [PMID 33961781]; TSR3 (BioGRID) [PMID 33961781]; TSSC4 (BioGRID) [PMID 33961781]; TTLL4 (BioGRID) [PMID 33961781]; TTLL5 (BioGRID) [PMID 33961781]; UBE3A (BioGRID) [PMID 22645313]; UBQLN2 (BioGRID) [PMID 33277362]; UBXN1 (BioGRID) [PMID 22939629]; UFC1 (BioGRID) [PMID 22939629]; UTP15 (BioGRID) [PMID 33961781]; VASH2 (BioGRID) [PMID 33961781]; VIRMA (BioGRID) [PMID 29507755]; VRK1 (BioGRID) [PMID 33961781]; VWA5A (IntAct/BioGRID) [PMID 28514442]; WDR76 (BioGRID) [PMID 33961781]; XRCC1 (BioGRID) [PMID 33961781]; YTHDC1 (BioGRID) [PMID 33961781]; YY1AP1 (BioGRID) [PMID 33961781]; ZBTB9 (BioGRID) [PMID 33961781]; ZC3H3 (BioGRID) [PMID 33961781]; ZDBF2 (BioGRID) [PMID 33961781]; ZNF518A (BioGRID) [PMID 33961781]; ZNF592 (BioGRID) [PMID 33961781]; ZNF622 (BioGRID) [PMID 33961781]; ZNF747 (BioGRID) [PMID 33961781].
PIPSL interacts with ZNF865 (BioGRID) [PMID 33961781]; ZNHIT6 (BioGRID) [PMID 33961781]; ZRANB1 (BioGRID) [PMID 33853758]; ZRANB3 (BioGRID) [PMID 33961781].